# voltage-gated ion channel activity

Organism: Homo sapiens
Source: miEAA, miRPathDB GO Molecular function mature

microRNAs (4):
hsa-miR-6867-5p hsa-miR-574-5p hsa-miR-6795-3p hsa-miR-8088
